Organism: Caenorhabditis elegans
Source: WormBase anatomy annotations

Genes expressed here (22):
- cam-1 (Tyrosine-protein kinase receptor cam-1): WBPaper00003653
- cdh-3 (Cadherin-3): WBPaper00002636
- ceh-16 (Homeobox protein engrailed-like ceh-16): WBPaper00024903
- ceh-20 (Homeobox protein ceh-20): WBPaper00025016
- cki-1 (Cyclin-dependent kinase inhibitor 1): WBPaper00003201
- cye-1 (G1/S-specific cyclin-E): WBPaper00005708
- daf-3 (Smad protein daf-3): WBPaper00002915
- dpy-19 (C-mannosyltransferase dpy-19): WBPaper00004437
- egl-18 (Putative transcription factor egl-18): WBPaper00042342
- hbl-1 (C2H2-type domain-containing protein;Hunchback-like protein): WBPaper00003392
- lin-14 (Protein lin-14): WBPaper00001137; WBPaper00001468
- lin-22 (Helix-loop-helix protein lin-22): WBPaper00053295
- mab-5 (Homeobox protein mab-5): uncertain, WBPaper00001639
- nhr-168 (Nuclear Hormone Receptor family): WBPaper00005281
- nhr-25 (Nuclear hormone receptor family member nhr-25): WBPaper00004124
- pal-1 (Homeobox protein pal-1): WBPaper00040986; WBPaper00059061
- pax-3 (Paired box protein 3 homolog): WBPaper00049356
- peb-1 (FLYWCH-type zinc finger-containing protein peb-1): WBPaper00024643
- plx-1 (Sema domain-containing protein): WBPaper00005257
- rnt-1 (Runt-related transcription factor rnt-1): WBPaper00026868
- scc-1 (Sister chromatid cohesion protein 1): WBPaper00005937
- vab-1 (Ephrin receptor 1): WBPaper00040551

Genes expressed here: WBPaper00040986 (11):
- elt-6 (Transcription factor elt-6)
- ceh-43 (Homeobox domain-containing protein;Homeobox protein ceh-43)
- myrf-2 (Myelin regulatory factor homolog 2, N-terminal)
- sup-37 (C2H2-type domain-containing protein)
- nhr-49 (NR LBD domain-containing protein;Nuclear hormone receptor family member nhr-49)
- ceh-41 (Homeobox domain-containing protein)
- zip-8 (bZIP transcription factor 8)
- cdc-5L (Cell division cycle 5-like protein)
- madf-10 (MADF domain-containing protein)
- rbm-26 (C3H1-type domain-containing protein;RRM domain-containing protein)
- C25D7.10 (TPT domain-containing protein)

Structure: V3L
Seam hypodermal cell, postembryonic blast cell
Identifier: WBbt:0004898
Parent terms: is a seam cell; is a V cell
